Organism: Homo sapiens
Source: Harmonizome
Statements describing functions of genes distilled from biomedical publications

## myd88il1r1
Genes: CYBB, IL1R1, RAC1, TRAF6

## de3
Genes: AFP, BSPH1, RLN2

## samd4b
sterile alpha motif domain containing 4B.  (NCBI Entrez Gene Database, 55095)
Genes: CDKN1A, JUN, SAMD4B, TP53

## prrg2
proline rich Gla (G-carboxyglutamic acid) 2.  (NCBI Entrez Gene Database, 5639)
Genes: PRRG2, PRRG4

## elf2
E74-like factor 2 (ets domain transcription factor).  (NCBI Entrez Gene Database, 1998)
Genes: EIF2B5, ELF2, VCP

## p53hdm2p21waf1
Genes: CDKN1A, CDKN2AIP, MDM2, TP53

## icln
Genes: CLNS1A, LSM4, ZNF706

## xenoperfusion
Genes: CD46, HLA-E

## stella
Genes: DPPA3, POU5F1

## dh166
Genes: CCNB1, PLK1

## erh
enhancer of rudimentary homolog (Drosophila).  (NCBI Entrez Gene Database, 2079)
Genes: CENPE, CIZ1, ERH, HOTS, KRAS, MIR574

## flotillin
Genes: FLOT1, FLOT2, TP53

## pcif1
PDX1 C-terminal inhibiting factor 1.  (NCBI Entrez Gene Database, 63935)
Genes: PCIF1, PDX1, PIN1

## fam120c
family with sequence similarity 120C. This gene encodes a potential transmembrane protein and lies in a region where mutations and deletions have been associated with intellectual disability and autism. Alternative splicing results in multiple transcript variants. [provided by RefSeq, Aug 2011] (NCBI Entrez Gene Database, 54954)
Genes: FAM120C, PHF8, WNK3

## cyp3a45
Genes: CYP3A4, CYP3A5

## rassf4
Ras association (RalGDS/AF-6) domain family member 4. The function of this gene has not yet been determined but may involve a role in tumor suppression. Alternative splicing of this gene results in several transcript variants; however, most of the variants have not been fully described. [provided by RefSeq, Jul 2008] (NCBI Entrez Gene Database, 83937)
Genes: RASSF4, SPRR1B

## dedd2
death effector domain containing 2. This gene encodes a nuclear-localized protein containing a death effector domain (DED). The encoded protein may regulate the trafficking of caspases and other proteins into the nucleus during death receptor-induced apoptosis. Alternative splicing results in multiple transcript variants. [provided by RefSeq, Jul 2012] (NCBI Entrez Gene Database, 162989)
Genes: DEDD, DEDD2

## secretedmmp7
Genes: MMP7, PTEN

## lgr4
leucine-rich repeat containing G protein-coupled receptor 4. G protein-coupled receptors (GPCRs) play key roles in a variety of physiologic functions. Members of the leucine-rich GPCR (LGR) family, such as GPR48, have multiple N-terminal leucine-rich repeats (LRRs) and a 7-transmembrane domain (Weng et al., 2008 [PubMed 18424556]).[supplied by OMIM, Aug 2008] (NCBI Entrez Gene Database, 55366)
Genes: CTNNBIP1, LGR4, LGR5, NDP, RSPO1, WNT1

## alpk2
alpha-kinase 2.  (NCBI Entrez Gene Database, 115701)
Genes: ALPK2, MIR214

## tfe3binding
Genes: MAFB, TFE3

## myo1f
myosin IF.  (NCBI Entrez Gene Database, 4542)
Genes: MYO1C, MYO1F

## tp53bp1
tumor protein p53 binding protein 1.  (NCBI Entrez Gene Database, 7158)
Genes: TP53, TP53BP1

## sib
Genes: ADRB2, IDDM9, PAX6, ROR2, RYR1

## perry
Genes: DCTN1, TARDBP

## lrf
Genes: SRSF1, ZBTB7A

## gsta5
Genes: ABCC4, GSTA5, GSTM4, GSTT1

## thrombogenicity
Genes: EPO, MAPK1, MAPK3

## cgb1
Genes: CGB1, CGB2

## adhu5apoptin
Genes: BCL2, BCL2L1, TP53


Collection: GeneRIF Biological Term Annotations
